CST complex
Bos taurus, Gene Ontology annotations

A complex formed by the association of Cdc13 (CTC1 in mammals) with Stn1 in yeast (OBFC1 in mammals) and Ten1 protein (also TEN1 in mammals) with single-stranded telomeric DNA. The CST complex plays a role in telomere protection.

Identifier: GO:1990879
Parent terms: is a nuclear telomere cap complex
Aspect: cellular component
Evidence codes: IBA biological aspect of ancestor; IEA electronic annotation

Genes annotated directly (3):
- CTC1 (CST telomere replication complex component 1): part of, IBA; IEA
- STN1 (STN1 subunit of CST complex): part of, IEA; IBA
- TEN1 (TEN1 subunit of CST complex): part of, IEA; IBA
